GO term: rixosome complex
Species: Saccharomyces cerevisiae S288C
Database: Gene Ontology annotations
Description: A conserved RNA endonuclease complex required for spreading and epigenetic inheritance of heterochromatin. The rixosome contains six unique subunits: three structural subunits (Crb3, Rix1, and Ipi1) which form the core of the complex, and three catalytic subunits (the endonuclease Las1, the polynucleotide kinase Grc3, and the AAA-type ATPase Mdn1), which are involved in the processing of ribosomal RNA precursors. All subunits are essential for viability and are conserved from yeast to mammals, including humans.
Identifier: GO:0120330
Parent terms: is a endoribonuclease complex
Aspect: cellular component
Evidence codes: IBA biological aspect of ancestor; IDA direct assay

Genes annotated directly (3):
- IPI1 (Ipi1p): part of, IDA PMID:14759368; IBA
- IPI3 (chromatin-binding/pre-rRNA-processing protein IPI3): part of, IDA PMID:14759368; IBA
- RIX1 (Rix1p): part of, IDA PMID:14759368
